Organism: Rattus norvegicus
Source: miEAA, miRBase Cluster precursor

microRNAs (2):
- rno-let-7f-2
- rno-mir-98

microRNA set: chrX 21583272 21583982
